# negative regulation of selenocysteine incorporation

Organism: Rattus norvegicus
Source: Gene Ontology annotations
Aspect: biological process
Evidence codes: IDA direct assay

Any process that stops, prevents or reduces the frequency, rate or extent of selenocysteine incorporation.

Genes annotated directly (1):
- Eif4a3 (eukaryotic translation initiation factor 4A3): involved in, IDA PMID:19716792; IDA PMID:21685449

Identifier: GO:1904570
Synonyms: down regulation of selenocysteine incorporation; down-regulation of selenocysteine incorporation; downregulation of selenocysteine incorporation
Parent terms: is a negative regulation of translational elongation; is a regulation of selenocysteine incorporation
Regulates: negatively regulates selenocysteine incorporation
